cone-rod dystrophy 19
Rattus norvegicus, Rat Genome Database disease ontology annotations

A cone-rod dystrophy that has material basis in homozygous or compound heterozygous mutation in the TTLL5 gene on chromosome 14q24.

Identifier: DOID:0111025
Synonyms: CORD19; TTLL5-RELATED CONDITION; TTLL5-RELATED DISORDERS
Parent terms: is a cone-rod dystrophy; is a retinitis pigmentosa
Evidence codes: ISO sequence orthology

Genes annotated directly (1):
- Ttll5 (tubulin tyrosine ligase like 5): ISO from OMIM; ISO from ClinVar PMID:24791901
